Gene set: rnai effector complex
Species: Homo sapiens
Database: Harmonizome dataset GO Cellular Component Annotations 2015
Description: Any protein complex that mediates the effects of small interfering RNAs on gene expression. Most known examples contain one or more members of the Argonaute family of proteins. (Gene Ontology, GO_0031332)
Link: http://amigo.geneontology.org/amigo/term/GO:0031332
Set type: cellular component

Genes (11):
- LIMD1 (LIM domain containing 1)
- AGO3 (argonaute RISC catalytic component 3)
- DDX6 (DEAD-box helicase 6)
- DICER1 (dicer 1, ribonuclease III)
- AGO2 (argonaute RISC catalytic component 2)
- DCP2 (decapping mRNA 2)
- SND1 (staphylococcal nuclease and tudor domain containing 1)
- EIF4E (eukaryotic translation initiation factor 4E)
- TARBP2 (TARBP2 subunit of RISC loading complex)
- AGO1 (argonaute RISC component 1)
- AGO4 (argonaute RISC component 4)
